Organism: Mus musculus
Source: miEAA, GO Annotations indirect mature

microRNAs (66):
- mmu-miR-199b-3p
- mmu-miR-362-3p
- mmu-miR-709
- mmu-miR-466o-3p
- mmu-miR-3473c
- mmu-miR-693-5p
- mmu-miR-211-5p
- mmu-miR-199a-3p
- mmu-miR-5135
- mmu-miR-19b-3p
- mmu-miR-504-5p
- mmu-miR-362-5p
- mmu-miR-5113
- mmu-miR-339-3p
- mmu-miR-223-3p
- mmu-miR-136-5p
- mmu-miR-298-5p
- mmu-miR-3059-5p
- mmu-miR-3089-5p
- mmu-miR-10b-5p
- mmu-miR-466d-5p
- mmu-miR-3087-3p
- mmu-miR-3470b
- mmu-miR-10a-5p
- mmu-miR-1981-5p
- mmu-miR-466i-5p
- mmu-miR-204-5p
- mmu-miR-15a-5p
- mmu-miR-5125
- mmu-miR-1912-3p
- mmu-miR-1199-5p
- mmu-miR-1195
- mmu-miR-301b-3p
- mmu-miR-466m-3p
- mmu-miR-665-3p
- mmu-miR-694
- mmu-miR-149-5p
- mmu-miR-541-5p
- mmu-miR-9-5p
- mmu-miR-1933-5p
- mmu-miR-431-5p
- mmu-miR-17-5p
- mmu-miR-26a-5p
- mmu-miR-759
- mmu-miR-1896
- mmu-miR-3110-5p
- mmu-miR-3082-5p
- mmu-miR-466k
- mmu-miR-466q
- mmu-miR-1971
- mmu-miR-139-5p
- mmu-miR-1894-5p
- mmu-miR-34b-5p
- mmu-miR-363-5p
- mmu-miR-876-5p
- mmu-miR-7b-5p
- mmu-miR-466l-5p
- mmu-miR-339-5p
- mmu-miR-669e-5p
- mmu-miR-329-3p
- mmu-miR-150-5p
- mmu-miR-343
- mmu-miR-875-3p
- mmu-miR-216b-5p
- mmu-miR-5127
- mmu-miR-758-3p

microRNA set: G-protein beta-subunit binding (GO:0031681)
